GO term: U1 snRNP binding
Species: Saccharomyces cerevisiae S288C
Database: Gene Ontology annotations
Description: Binding to a U1 small nuclear ribonucleoprotein particle.
Identifier: GO:1990446
Parent terms: is a snRNP binding
Aspect: molecular function
Evidence codes: IDA direct assay

Genes annotated directly (1):
- MER1 (Mer1p): enables, IDA PMID:10983980
